Organism: Homo sapiens
Source: miEAA, NPInter mature

microRNAs (15):
- hsa-miR-130a-3p
- hsa-miR-23a-3p
- hsa-miR-23b-3p
- hsa-miR-338-3p
- hsa-miR-4307
- hsa-miR-548a-5p
- hsa-miR-548b-3p
- hsa-miR-548c-3p
- hsa-miR-548d-3p
- hsa-miR-548h-5p
- hsa-miR-548i
- hsa-miR-548j-5p
- hsa-miR-548w
- hsa-miR-559
- hsa-miR-633

microRNA set: ZNF709
